distal axon
Bos taurus, Gene Ontology annotations

That part of an axon close to and including the growth cone or the axon terminus.

Identifier: GO:0150034
Synonyms: distal part of axon; distal part of the axon
Parent terms: is a cellular anatomical structure; part of axon
Child terms with annotated genes: growth cone (76); axon terminus (51)
Aspect: cellular component
Evidence codes: IEA electronic annotation

Genes annotated directly (1):
- KIF5C (kinesin family member 5C): located in, IEA

Further genes annotated to more specific terms (124):
TWF2, DTNBP1, BLOC1S6, CRTAC1, GAP43, GPM6A, DVL1, TSPOAP1, CYTH2, INPP5J, CXADR, MAP3K12, SHTN1, EXOC3, SLC1A1, PRSS12, CPLX3, PTPRS, KCNC3, FMR1, ACTG1, TOR1A, CALB2, SNAP25, SCGN,
CFL1, OPHN1, WDR47, RASGRF1, CALB1, PSEN1, TBC1D24, NTRK2, LAMP5, GHRH, CPLX1, KCNA6, WHRN, GSK3B, CDK5R1, SYP, NAPA, EXOC8, DSCAM, ACTB, CIB1, LRIG2, CALM2, MYO9A, SETX,
NDRG2, NAPB, NTS, SNCA, COPG2, ADGRL1, SNCG, ITSN1, CASR, NOS1, TANC1, LRRTM1, CDK5R2, BASP1, CIB2, TAOK2, ELAVL4, MAPK8IP3, CNR1, EPS8, COPA, SCN11A, MYH14, NPFF, TENM2,
CDK5, NGEF, TPBG, L1CAM, DNM2, IGF2BP1, NGFR, FKBP4, TPRG1L, COBL, KCNMA1, SIGMAR1, CPLX2, CPLX4, KIF21A, PTPRN, ZPR1, SLC4A10, MPP4, CIB3, SIRT2, SLC8A3, SLC6A3, SMN2, SLC18A3,
AAK1, SLC32A1, APP, CRMP1, AP3D1, PALLD, PACSIN1, STMN3, LRRK2, KCNA2, TUBB3, FKBP15, UNC13C, SYAP1, ANG, SNCB, SLC18A2, CBARP, SLC8A2, ZFYVE27, PRKCB, ABITRAM, KCNC1, FLRT3
